Pongo abelii: curated Gene Ontology annotations (part 13 of 20)
Source: UniProt-GOA
Evidence codes: IC inferred by curator; IDA direct assay; ISS sequence or structural similarity; NAS non-traceable author statement; ND no data

endoplasmic reticulum membrane (cellular component, GO:0005789)
- ZFYVE1: located in, ISS
- SEC61B: located in, ISS
- VMP1: located in, ISS
- ZDHHC6: located in, ISS
- SEC11A: located in, ISS
- FDFT1 (Squalene synthase): located in, ISS
- STEEP1: located in, ISS
- ORMDL3: located in, ISS
- SEC23B: located in, ISS
- INSIG2: located in, ISS
- SELENOI: located in, ISS
- DKFZp459A2126: located in, ISS
- SEC61A2 (Protein transport protein Sec61 subunit alpha isoform 2): located in, ISS
- ALG6: located in, ISS
- DDOST: located in, ISS
- PSEN2: located in, ISS
- RPN1 (Dolichyl-diphosphooligosaccharide--protein glycosyltransferase subunit 1): located in, ISS
- VAPA: located in, ISS
- TMBIM6 (Bax inhibitor 1): located in, ISS
- EIF5A2: located in, ISS
- SERP1: located in, ISS
- VAMP7: located in, ISS PMID:16495485
- LMBR1L: located in, ISS
- ARL6IP5: located in, ISS
- ATP6AP2: located in, ISS
- PLD3: located in, ISS
- NOX4: located in, ISS
- LNPK: located in, ISS
- MSMO1 (Methylsterol monooxygenase 1): located in, ISS
- YIPF5: located in, ISS
- CANX: located in, ISS
- SEC22B (Vesicle-trafficking protein SEC22b): located in, ISS
- CLSTN3: located in, ISS
- RHBDD1: located in, ISS
- UXS1: located in, ISS; is active in, ISS
- FLRT3: located in, ISS
- PANX1: located in, ISS
- CREB3L2: located in, ISS
- SPCS2 (Signal peptidase complex subunit 2): located in, ISS
- AGPAT4: located in, ISS
- ZFYVE27: located in, ISS
- ALG1: located in, ISS
- RNF139: located in, ISS
- TMEM43 (Transmembrane protein 43): located in, ISS
- TAPBPL: located in, ISS
- CYP1A2: located in, ISS
- CLPTM1L (Lipid scramblase CLPTM1L): located in, ISS
- PSEN1: located in, ISS
- ALG11: located in, ISS; is active in, ISS
- RTN3: located in, ISS
- RNF185: located in, ISS
- WLS: located in, ISS
- TMX2: located in, ISS
- RAB2A: located in, ISS
- TMED1 (Transmembrane emp24 domain-containing protein 1): located in, ISS
- CCDC47: located in, ISS
- SAR1A: located in, ISS
- DPY19L3 (Protein C-mannosyl-transferase DPY19L3): located in, ISS
- PLOD3: located in, ISS
- RAB18: located in, ISS
- SIK2: located in, ISS
- PNPLA6 (Patatin-like phospholipase domain-containing protein 6): located in, ISS
- DNAJB14: located in, ISS
- HACD2: located in, ISS
- HACD3: located in, ISS
- RSAD2: located in, ISS
- TMED10: located in, ISS
- GET1: located in, ISS
- MARCHF6: located in, ISS
- SACM1L: located in, ISS
- GPAT4: located in, ISS
- DHRS7B (Peroxisomal reductase activating PPAR-gamma): located in, ISS
- DERL2: located in, ISS
- EMC4: located in, ISS
- TRAM1: located in, ISS
- CFTR: located in, ISS
- SEC23A: located in, ISS
- ATG9A: located in, ISS
- PNLDC1: located in, ISS
- MAPKAP1: located in, ISS
- CDK5RAP3: located in, ISS; is active in, ISS
- AGPAT3 (1-acyl-sn-glycerol-3-phosphate acyltransferase gamma): located in, ISS
- NSG1: located in, ISS
- SLC35B4 (Nucleotide sugar transporter SLC35B4): located in, ISS
- MOSPD1: located in, ISS
- SLC39A7: located in, ISS
- GRAMD1C: located in, ISS
- ATL1: located in, ISS
- ZDHHC9: located in, ISS
- PITPNB: located in, ISS
- EMC1: located in, ISS
- TMEM174: located in, ISS
- TMCO1: located in, ISS
- DNAJC16: located in, ISS
- ERLIN2 (Erlin-2): located in, ISS
- ZW10: located in, ISS
- PLAAT3: located in, ISS
- SARAF: located in, ISS
- LBR: located in, ISS
- REEP5: located in, ISS
- PIGM: located in, ISS
- EXT1: located in, ISS
- RNF13: located in, ISS
- FZD6: located in, ISS
- ORMDL1: located in, ISS
- DIPK1A (Divergent protein kinase domain 1A): located in, ISS
- SEC61A1: located in, ISS
- CALU: located in, ISS
- EMC3: located in, ISS
- ARLN (Sarcoplasmic/endoplasmic reticulum calcium ATPase regulator ARLN): located in, ISS
- NFE2L1: located in, ISS PMID:24448410; located in, ISS PMID:27528193; located in, ISS
- SERINC1 (Serine incorporator 1): located in, ISS
- PIGK: located in, ISS
- ARL6IP1: located in, ISS
- SLC39A13: located in, ISS
- MR1: located in, ISS
- DEGS1: located in, ISS
- BCAP31 (B-cell receptor-associated protein 31): located in, ISS
- DERL1: located in, ISS
- STT3A: located in, ISS
- HPN: located in, ISS
- CYP4V2: located in, ISS
- SURF4: located in, ISS
- UBA5: located in, ISS
- TMEM50B: located in, ISS
- ESYT1: located in, ISS
- HMGCR: located in, ISS
- PJA2: located in, ISS
- MMGT1: located in, ISS
- HMOX1: located in, ISS
- SEC11C: located in, ISS
- TMEM41B: located in, ISS
- TMX3 (Protein disulfide-isomerase TMX3): located in, ISS
- ALDH3A2: located in, ISS
- ERLIN1 (Erlin-1): located in, ISS
- EMC2: located in, ISS
- RAB10: located in, ISS
- SPCS1 (Signal peptidase complex subunit 1): located in, ISS
- SPTLC1: located in, ISS
- SGPL1: located in, ISS

endoplasmic reticulum quality control compartment (cellular component, GO:0044322)
- RHBDD1: located in, ISS

endoplasmic reticulum tubular network (cellular component, GO:0071782)
- ZFYVE27: located in, ISS
- ATL1: located in, ISS
- REEP5: located in, ISS
- RAB10: located in, ISS

endoplasmic reticulum tubular network membrane (cellular component, GO:0098826)
- LNPK: located in, ISS
- ATL1: is active in, ISS

endoplasmic reticulum-Golgi intermediate compartment (cellular component, GO:0005793)
- TRAPPC2: located in, ISS
- CHP1: located in, ISS
- TMED10: located in, ISS
- CNIH4: located in, ISS
- ECPAS: located in, ISS
- TMED5: located in, ISS

endoplasmic reticulum-Golgi intermediate compartment membrane (cellular component, GO:0033116)
- VMP1: located in, ISS
- SEC22B: located in, ISS
- RAB2A: located in, ISS
- TMED1: located in, ISS
- TMED10: located in, ISS
- MPPE1: located in, ISS
- LAMP5: located in, ISS
- BCAP31: located in, ISS
- VMA12: located in, ISS
- SURF4: located in, ISS

endoplasmic reticulum-plasma membrane contact site (cellular component, GO:0140268)
- LTAP1: located in, ISS
- SACM1L: located in, ISS
- GRAMD1C: located in, ISS
- SARAF: located in, ISS

endoplasmic reticulum-trans-Golgi network membrane contact site (cellular component, GO:0160258)
- OSBPL9 (Oxysterol-binding protein-related protein 9): located in, ISS

endosome (cellular component, GO:0005768)
- VPS35L: located in, ISS
- VPS26C: located in, ISS
- PRKCI: located in, ISS
- ARRDC3: located in, ISS
- CLVS1: located in, ISS
- OCIAD1: located in, ISS
- TNFAIP1: located in, ISS
- CPNE6: located in, ISS
- SNX17: located in, ISS
- CAV1: located in, ISS
- NSG1: located in, ISS
- CDH1: located in, ISS
- ECPAS: located in, ISS
- THSD1: located in, ISS
- ANXA2: located in, ISS
- GRB2: located in, ISS
- RAB10: located in, ISS
- FLOT1 (Flotillin-1): located in, ISS

endosome membrane (cellular component, GO:0010008)
- ITM2B: located in, ISS
- ATP6AP2: located in, ISS
- PLD3: located in, ISS
- SNX16: located in, ISS
- WDR91: located in, ISS
- TM9SF2: located in, ISS
- PLIN3: located in, ISS
- VPS53: located in, ISS
- CLCN5: located in, ISS
- MTMR2: located in, ISS
- SLC9B2: located in, ISS
- LAMP5: located in, ISS
- NSG1: located in, ISS
- ANXA1: located in, ISS
- VPS29: located in, ISS
- ATG16L1: located in, ISS
- EHD1: located in, ISS
- SNX2: located in, ISS
- RAB8B: located in, ISS
- SNX1: located in, ISS
- UBE2D3: located in, ISS
- RAB7A: located in, ISS
- THSD1: located in, ISS
- STX12: located in, ISS
- RAB11A: located in, ISS
- SNX3: located in, ISS
- CLCN3: located in, ISS
- RAB8A: located in, ISS
- RAB10: located in, ISS

epsilon DNA polymerase complex (cellular component, GO:0008622)
- POLE3 (DNA polymerase epsilon subunit 3): part of, ISS

euchromatin (cellular component, GO:0000791)
- CBX3: located in, ISS

eukaryotic translation initiation factor 2 complex (cellular component, GO:0005850)
- EIF2S3: part of, ISS; part of, ISS PMID:31836389
- EIF2S1: part of, ISS; part of, ISS PMID:31836389
- EIF2S2: part of, ISS; part of, ISS PMID:31836389

eukaryotic translation initiation factor 2B complex (cellular component, GO:0005851)
- EIF2B1: part of, ISS PMID:27023709

eukaryotic translation initiation factor 3 complex (cellular component, GO:0005852)
- EIF3D: part of, ISS
- EIF3I: part of, ISS
- EIF3J (Eukaryotic translation initiation factor 3 subunit J): part of, ISS
- EIF3E: part of, ISS
- EIF3C: part of, ISS

eukaryotic translation initiation factor 4F complex (cellular component, GO:0016281)
- EIF4G2: part of, ISS

exocyst (cellular component, GO:0000145)
- RAB10: colocalizes with, ISS

exocytic vesicle (cellular component, GO:0070382)
- SYT10: located in, ISS

exon-exon junction complex (cellular component, GO:0035145)
- SMG6: colocalizes with, ISS

external side of plasma membrane (cellular component, GO:0009897)
- DKFZp459C1015: located in, ISS
- CCR5 (C-C chemokine receptor type 5): located in, ISS
- ENPP3: located in, ISS

extracellular exosome (cellular component, GO:0070062)
- GARS1: located in, ISS
- HNRNPA2B1: located in, ISS
- ANXA1: located in, ISS

extracellular matrix (cellular component, GO:0031012)
- TGFB2: located in, ISS
- TGFB3: located in, ISS
- FBLN5: located in, ISS
- DKFZp469A0126: located in, ISS

extracellular region (cellular component, GO:0005576)
- DKFZp459G1317: located in, ISS
- GARS1: located in, ISS
- ITM2B: located in, ISS
- CFP (Properdin): located in, ISS
- PLAU (Urokinase-type plasminogen activator): located in, ISS
- C1R: located in, ISS
- IBSP: located in, ISS
- PGRMC1: located in, ISS
- UMOD: located in, ISS
- APOC1A (Apolipoprotein C-I, acidic form): located in, ISS
- ACP3: located in, ISS (part of cerebrospinal fluid; part of blood serum; part of seminal fluid)
- FLRT3: located in, ISS
- ADGRB2: located in, ISS
- TGFB2: located in, ISS
- FGF1: located in, ISS
- FBLN5: located in, ISS
- CCL2: located in, ISS
- C7: located in, ISS
- CD99L2 (CD99 antigen-like protein 2): located in, ISS
- TCN2: located in, ISS
- TIMP1: located in, ISS
- PLOD3: located in, ISS
- CHI3L1: located in, ISS
- NELL2: located in, ISS
- CRYAB: located in, ISS
- MAN2B2: located in, ISS
- PLA1A (Phospholipase A1 member A): located in, ISS
- ADA2: located in, ISS
- HYAL3: located in, ISS
- APOC1B (Apolipoprotein C-I, basic form): located in, ISS
- AGR2: located in, ISS
- MGAT4A: located in, ISS
- GPI: located in, ISS
- QSOX1: located in, ISS
- PCSK2: located in, ISS
- ANXA1: located in, ISS
- IL11RA: located in, ISS
- CD59: located in, ISS
- HSP90AB1: located in, ISS
- DKFZp469A0126: located in, ISS
- CPQ: located in, ISS
- DKFZp469G0520: located in, ISS
- SNCA: located in, ISS
- CALU: located in, ISS
- NUCB1: located in, ISS
- IL33: located in, ISS
- NGRN: located in, ISS
- SELENOP (Selenoprotein P): located in, ISS
- RNASE4: located in, ISS
- LOXL2: located in, ISS
- DKFZp469O1525: located in, ISS
- SDC4 (Syndecan-4): located in, ISS
- MINPP1: located in, ISS; is active in, ISS
- ENPP3: located in, ISS
- LGALS3BP (Galectin-3-binding protein): located in, ISS
- RARRES2: located in, ISS
- WNT2 (Protein Wnt-2): located in, ISS
- TGFB1: located in, ISS
- LGI1: located in, ISS

extrinsic component of endoplasmic reticulum membrane (cellular component, GO:0042406)
- EMC2: located in, ISS

ferritin complex (cellular component, GO:0070288)
- FTL: part of, ISS

fibrillar center (cellular component, GO:0001650)
- UTP15: located in, ISS

filopodium (cellular component, GO:0030175)
- FGF13: located in, ISS
- ACTA1: located in, ISS (part of mesenchymal stem cell)
- CXADR: located in, ISS
- GPM6A: located in, ISS
- SHTN1: located in, ISS
- ACTC1: located in, ISS (part of mesenchymal stem cell)
- RUFY3: located in, ISS
- DKFZp469E0314: located in, ISS (part of mesenchymal stem cell)
- MTM1: located in, ISS

filopodium tip (cellular component, GO:0032433)
- MORN4: located in, ISS
- ABITRAM: located in, ISS
- FMR1: located in, ISS

focal adhesion (cellular component, GO:0005925)
- MYH9: colocalizes with, ISS
- MISP: colocalizes with, ISS
- ACTB: located in, ISS
- ITGB1BP1: NOT located in, ISS
- NME2: NOT located in, ISS
- ITGB1: located in, ISS
- THSD1: located in, ISS
- CPNE3: located in, ISS

gamma-secretase complex (cellular component, GO:0070765)
- PSEN1: part of, ISS
- TMED10: part of, ISS

gap junction (cellular component, GO:0005921)
- PANX1: located in, ISS

glial cell projection (cellular component, GO:0097386)
- SIRT2: located in, ISS
- FMR1: located in, ISS

glycosylphosphatidylinositol-N-acetylglucosaminyltransferase (GPI-GnT) complex (cellular component, GO:0000506)
- PIGP: part of, ISS

glycosylphosphatidylinositol-mannosyltransferase I complex (cellular component, GO:1990529)
- PIGM: part of, ISS

growth cone (cellular component, GO:0030426)
- KLC1: located in, ISS
- FGF13: located in, ISS
- CXADR: located in, ISS
- SHTN1: located in, ISS
- ABITRAM: located in, ISS
- PSEN1: located in, ISS
- RUFY3: located in, ISS
- DKFZp459C1015: located in, ISS
- FMR1: located in, ISS

growth cone filopodium (cellular component, GO:1990812)
- FMR1: located in, ISS

growth cone membrane (cellular component, GO:0032584)
- ZFYVE27: located in, ISS
- LAMP5: located in, ISS

heterochromatin (cellular component, GO:0000792)
- ASB7: is active in, ISS
- CBX3: located in, ISS
- SUV39H1: is active in, ISS; located in, ISS
- SIRT2: located in, ISS

histone acetyltransferase complex (cellular component, GO:0000123)
- KANSL2 (KAT8 regulatory NSL complex subunit 2): part of, ISS

histone deacetylase complex (cellular component, GO:0000118)
- DNTTIP1 (Deoxynucleotidyltransferase terminal-interacting protein 1): part of, ISS
- HINT1: part of, ISS

inclusion body (cellular component, GO:0016234)
- KEAP1: located in, ISS

inner mitochondrial membrane protein complex (cellular component, GO:0098800)
- DNAJC19: part of, ISS
- PHB2: part of, ISS

insulin-responsive compartment (cellular component, GO:0032593)
- RAB10: located in, ISS

integrator complex (cellular component, GO:0032039)
- INTS3: part of, ISS
- INTS11: part of, ISS

integrin alpha9-beta1 complex (cellular component, GO:0034679)
- ITGB1: part of, ISS

intercalated disc (cellular component, GO:0014704)
- FGF13: located in, ISS
- CDH2: located in, ISS

intercellular bridge (cellular component, GO:0045171)
- KLHDC8B: located in, ISS

interchromatin granule (cellular component, GO:0035061)
- CPSF6: located in, ISS

interphase microtubule organizing center (cellular component, GO:0031021)
- BIRC5: located in, ISS

intracellular membrane-bounded organelle (cellular component, GO:0043231)
- HSPA5: located in, ISS
- DKFZp469M2229: located in, ISS

intracellular membraneless organelle (cellular component, GO:0043232)
- SQSTM1: is active in, ISS
- FMR1: is active in, ISS

intracellular organelle (cellular component, GO:0043229)
- DKFZp469O1635: located in, ISS

juxtaparanode region of axon (cellular component, GO:0044224)
- CNTNAP2: located in, ISS
- SIRT2: located in, ISS

kinetochore (cellular component, GO:0000776)
- BUB3: located in, ISS
- PRP4K: located in, ISS
- ANAPC16: located in, ISS
- DYNLT3: colocalizes with, ISS
- SEH1L: colocalizes with, ISS
- BIRC5: located in, ISS
- KAT5: located in, ISS

lamellipodium (cellular component, GO:0030027)
- ACTA1: located in, ISS (part of mesenchymal stem cell)
- SHTN1: located in, ISS
- ACTC1: located in, ISS (part of mesenchymal stem cell)
- ITGB1BP1: located in, ISS
- ABITRAM: located in, ISS
- RUFY3: located in, ISS
- DKFZp469E0314: located in, ISS (part of mesenchymal stem cell)
- RHOA: located in, ISS
- PHACTR4: located in, ISS
- NME2: located in, ISS
- SH3RF1: located in, ISS

lamellipodium membrane (cellular component, GO:0031258)
- RAP2A: located in, ISS
- SLC39A6: located in, ISS

late endosome (cellular component, GO:0005770)
- SQSTM1: located in, ISS
- SNX16: located in, ISS
- NBR1: located in, ISS
- WDR48: located in, ISS
- PIK3R4: located in, ISS
- MAPKAP1: is active in, ISS
- VPS26B: located in, ISS
- NSG1: located in, ISS
- TMEM59: located in, ISS
- MTM1: located in, ISS
- TMEM230: located in, ISS
- RAB7A: located in, ISS
- CLCN3: located in, ISS
- PARM1: located in, ISS

late endosome membrane (cellular component, GO:0031902)
- SLC31A1: located in, ISS
- PSEN2: located in, ISS
- VAMP7: located in, ISS PMID:10459012
- PLD3: located in, ISS
- WDR91: located in, ISS
- SLC39A14: located in, ISS
- VOPP1: located in, ISS
- VPS4B (Vacuolar protein sorting-associated protein 4B): located in, ISS
- ATG9A: located in, ISS
- MAPKAP1: located in, ISS
- YIPF1: located in, ISS
- NSG1: located in, ISS
- LAMTOR1: located in, ISS
- VAMP8: located in, ISS
- SLC30A3: located in, ISS
- LAPTM4A (Lysosomal-associated transmembrane protein 4A): located in, ISS
- TMEM59: located in, ISS
- RNF13: located in, ISS
- MR1: located in, ISS
- RAB7A: located in, ISS
- ARL8B: located in, ISS
- CLCN3: located in, ISS
- LAMTOR3: located in, ISS

lateral loop (cellular component, GO:0043219)
- SIRT2: located in, ISS

lateral plasma membrane (cellular component, GO:0016328)
- SLC26A7: located in, ISS
- ANXA1: located in, ISS

lipid droplet (cellular component, GO:0005811)
- ZFYVE1: located in, ISS
- PISD: located in, ISS
- LDAH: located in, ISS; located in, ISS (exists during response to oleic acid)
- PLIN3: located in, ISS; part of, ISS
- RAB18: located in, ISS
- Q5R7A0: located in, ISS
- TAOK3: located in, ISS
- RSAD2: located in, ISS
- UBE2G2: located in, ISS
- ALOX15: located in, ISS
- ZW10: located in, ISS
- ABHD5: located in, ISS
- HSD17B11: located in, ISS
- RAB7A: located in, ISS

lysosomal lumen (cellular component, GO:0043202)
- LGMN: is active in, ISS
- PLD3: located in, ISS; is active in, ISS
- ACP2 (Lysosomal acid phosphatase): located in, ISS
- NSG1: located in, ISS

lysosomal membrane (cellular component, GO:0005765)
- MFSD1: located in, ISS; is active in, ISS
- ATP1B1: located in, ISS
- ATP1A1: located in, ISS
- MIOS: located in, ISS
- TMEM63A: located in, ISS
- ATP6V0D1: is active in, ISS; located in, ISS
- PSEN2: located in, ISS
- TECPR1: located in, ISS
- VAMP7: located in, ISS PMID:10459012
- ATP6AP2: located in, ISS
- SLC39A14: located in, ISS
- VOPP1: located in, ISS
- SEH1L: located in, ISS
- BLOC1S1: located in, ISS
- SAR1A: located in, ISS
- ACP2: located in, ISS
- SLC38A7: located in, ISS
- MAPKAP1: located in, ISS
- ATP6V1A: is active in, ISS
- LAMTOR1: located in, ISS; is active in, ISS
- BORCS7: located in, ISS
- VAMP8: located in, ISS
- SLC30A3: located in, ISS
- LAPTM4A: located in, ISS
- TM6SF1 (Transmembrane 6 superfamily member 1): located in, ISS
- PLAAT3: located in, ISS
- LAMTOR4: is active in, ISS
- GBA1: located in, ISS
- ITFG2: located in, ISS
- TMEM59: located in, ISS
- RNF13: located in, ISS
- GPR155: is active in, ISS
- SLC35F6: located in, ISS
- HSPA8: located in, ISS; is active in, ISS
- SLC46A3 (Lysosomal proton-coupled steroid conjugate and bile acid symporter SLC46A3): located in, ISS
- RAB7A: located in, ISS
- SVIP: located in, ISS
- SLC7A11: located in, ISS; is active in, ISS
- ARL8B: located in, ISS; colocalizes with, ISS
- GLMP: located in, ISS
- CLCN3: located in, ISS
- GAA: located in, ISS
- LAMTOR3: is active in, ISS

lysosome (cellular component, GO:0005764)
- MFSD1: located in, ISS
- RAP2A: located in, ISS
- LGMN: located in, ISS
- SQSTM1: located in, ISS
- ARRDC3: located in, ISS
- NBR1: located in, ISS
- WDR48: located in, ISS
- WDR45B: located in, ISS
- ITM2C: located in, ISS
- RUFY3: located in, ISS
- WWOX: located in, ISS
- CRYAB: located in, ISS
- GLB1 (Beta-galactosidase): located in, ISS
- MAPKAP1: is active in, ISS
- ATP6V1A: located in, ISS
- LAMTOR1: located in, ISS
- VAMP8: located in, ISS
- PLAAT3: located in, ISS
- LAMTOR4: located in, ISS
- GBA1: located in, ISS
- TMEM59: located in, ISS
- TPP1: located in, ISS
- CPQ: located in, ISS
- CTSB: located in, ISS
- CTSC (Dipeptidyl peptidase 1): located in, ISS
- PCYOX1 (Prenylcysteine oxidase 1): located in, ISS
- FTH1: located in, ISS
- ARL8B: located in, ISS
- GLMP: located in, ISS
- RAB8A: located in, ISS
- NEU1: located in, ISS
- RAB10: located in, ISS
- GAA: located in, ISS

mRNA cap methyltransferase RNMT:RAMAC complex (cellular component, GO:0160130)
- RAMAC: part of, ISS

mRNA capping enzyme complex (cellular component, GO:0031533)
- RAMAC: part of, ISS

mRNA cleavage and polyadenylation specificity factor complex (cellular component, GO:0005847)
- CSTF2: part of, ISS

mRNA cleavage factor complex (cellular component, GO:0005849)
- NUDT21: part of, ISS
- CPSF6: part of, ISS

manchette (cellular component, GO:0002177)
- CCDC181: located in, ISS

matrix side of mitochondrial inner membrane (cellular component, GO:0099617)
- NDUFAF5: located in, ISS
- DNAJC19: located in, ISS

meiotic cohesin complex (cellular component, GO:0030893)
- SMC3: part of, ISS

meiotic spindle (cellular component, GO:0072687)
- SIRT2: located in, ISS

melanosome (cellular component, GO:0042470)
- TFRC: located in, ISS
- NAP1L1: located in, ISS
- ATP1A1: located in, ISS
- YWHAB: located in, ISS
- CCT4: located in, ISS
- MMP14: located in, ISS
- RAB5B: located in, ISS
- CNP (2',3'-cyclic-nucleotide 3'-phosphodiesterase): located in, ISS
- HSP90B1: located in, ISS
- SEC22B: located in, ISS
- RAB5C: located in, ISS
- RAB2A: located in, ISS
- TMED10: located in, ISS
- PDIA6: located in, ISS
- HSPA5: located in, ISS
- P4HB: located in, ISS
- ATP6V0A1 (V-type proton ATPase 116 kDa subunit a 1): located in, ISS
- YWHAZ: located in, ISS
- HSP90AB1: located in, ISS
- TPP1: located in, ISS
- SND1: located in, ISS
- CTSB: located in, ISS
- SYNGR1: located in, ISS
- HSPA8: located in, ISS
- ITGB1: located in, ISS
- ATP6V1B2: located in, ISS
- PDIA3: located in, ISS
- RAN: located in, ISS
- FLOT1: located in, ISS

melanosome membrane (cellular component, GO:0033162)
- CANX: located in, ISS
- RAB7A: located in, ISS

membrane (cellular component, GO:0016020)
- ABHD16A: located in, ISS
- ATP1A1: located in, ISS
- AOC3: located in, ISS
- TMEM30A: located in, ISS
- MBTPS2: located in, ISS
- VDAC3: located in, ISS
- ATP6V0D1: located in, ISS
- RAB1B: located in, ISS
- SERP1: located in, ISS
- UMOD: located in, ISS
- PRKCI: located in, ISS
- SLC25A5: located in, ISS
- MAP3K13: located in, ISS
- NMT1: located in, ISS
- NCS1: located in, ISS
- SNAP25: located in, ISS
- RPE65 (Retinoid isomerohydrolase): located in, ISS
- ZFYVE27: located in, ISS
- CYRIA (CYFIP-related Rac1 interactor A): located in, ISS
- CHP1: located in, ISS
- PSEN1: located in, ISS
- SLC6A19: located in, ISS
- SLC2A3: located in, ISS
- CPNE6: located in, ISS
- POMGNT1: located in, ISS
- FBXL2: located in, ISS
- CCDC91: located in, ISS
- GNAI1: located in, ISS
- FMO2 (Dimethylaniline monooxygenase [N-oxide-forming] 2): located in, ISS
- EMC4: located in, ISS
- CFTR: located in, ISS
- ALOX15: located in, ISS
- ARF4: located in, ISS
- NSG1: located in, ISS
- SLC6A15: located in, ISS
- CNTNAP2: located in, ISS
- ANXA1: located in, ISS
- IL11RA: located in, ISS
- DYM: located in, ISS
- EMC1: located in, ISS
- PEX19: located in, ISS
- DPYSL2: colocalizes with, ISS
- FZD6: located in, ISS
- SNCA: located in, ISS
- EMC3: located in, ISS
- KCNK1: located in, ISS
- GNA11: located in, ISS (part of retina; part of pineal body)
- PCMTD1: located in, ISS
- GNB5: located in, ISS
- NDUFAF4 (NADH dehydrogenase [ubiquinone] 1 alpha subcomplex assembly factor 4): located in, ISS
- ITGB1: located in, ISS
- CYBRD1: located in, ISS
- SVIP: located in, ISS
- TGFBR1: located in, ISS
- MMGT1: located in, ISS
- GLMP: located in, ISS
- PDZK1: located in, ISS
- ATP6V1D: located in, ISS
- GNA14: located in, ISS (part of retina; part of pineal body)
- PICK1: located in, ISS
- ELMO2: located in, ISS
- SLC34A2: located in, ISS

membrane attack complex (cellular component, GO:0005579)
- C7: part of, ISS

membrane coat (cellular component, GO:0030117)
- ARL6: part of, ISS

membrane raft (cellular component, GO:0045121)
- KCNE1: located in, ISS
- CXADR: located in, ISS
- CAV1: located in, ISS
- TAOK3: located in, ISS
- GPM6B: located in, ISS
- CLIP3: located in, ISS
- LAMTOR1: located in, ISS
- SLC39A6: located in, ISS
- TPP1: located in, ISS
- FAIM2: located in, ISS
- FLOT1: located in, ISS

methionine adenosyltransferase complex (cellular component, GO:0048269)
- MAT2A: part of, ISS
- MAT2B: part of, ISS

methylosome (cellular component, GO:0034709)
- CLNS1A: part of, ISS
- WDR77: part of, ISS
- PRMT5: part of, ISS

microtubule (cellular component, GO:0005874)
- FGF13: located in, ISS
- MAP7D2: located in, ISS
- CDK5RAP3: colocalizes with, ISS
- CCDC66: located in, ISS
- BEX4: located in, ISS
- MAPRE1: is active in, ISS; located in, ISS
- DPYSL2: colocalizes with, ISS

microtubule associated complex (cellular component, GO:0005875)
- SHTN1: part of, ISS

microtubule cytoskeleton (cellular component, GO:0015630)
- SHTN1: located in, ISS
- CHP1: located in, ISS
- GAPDH: located in, ISS

microtubule organizing center (cellular component, GO:0005815)
- TUBGCP2: located in, ISS

microvillus membrane (cellular component, GO:0031528)
- SLC38A4: located in, ISS

midbody (cellular component, GO:0030496)
- KLHDC8B: located in, ISS
- RAP2A: located in, ISS
- CCDC124 (Coiled-coil domain-containing protein 124): located in, ISS
- Q5R9Q8: located in, ISS
- MAP7D2: located in, ISS
- RALB: located in, ISS
- PKP4: colocalizes with, ISS
- CHMP5: located in, ISS
- GNAI1: located in, ISS
- ATXN10: located in, ISS
- BIRC5: located in, ISS
- CCDC66: located in, ISS
- SIRT2: located in, ISS
- FLCN: colocalizes with, ISS
- RHOA: located in, ISS
- YPEL5: located in, ISS
- CYLD: colocalizes with, ISS
- ARL3: located in, ISS
- RAB8A: located in, ISS
- IST1: located in, ISS

mitochondria-associated endoplasmic reticulum membrane contact site (cellular component, GO:0044233)
- PSEN2: located in, ISS
- TMX2: is active in, ISS
- TMEM41B: located in, ISS

mitochondrial ATP-gated potassium channel complex (cellular component, GO:0062157)
- ABCB8: part of, ISS

mitochondrial [2Fe-2S] assembly complex (cellular component, GO:0099128)
- NFS1: part of, ISS

mitochondrial degradosome (cellular component, GO:0045025)
- PNPT1: part of, ISS

mitochondrial inner membrane (cellular component, GO:0005743)
- OPA1: located in, ISS
- MT-CO1 (Cytochrome c oxidase subunit 1): located in, ISS
- DHODH (Dihydroorotate dehydrogenase (quinone), mitochondrial): located in, ISS
- UCP2: located in, ISS
- MT-CO2 (Cytochrome c oxidase subunit 2): located in, ISS
- NDUFB6 (NADH dehydrogenase [ubiquinone] 1 beta subcomplex subunit 6): located in, ISS
- COX7B: located in, ISS
- NDUFS1: located in, ISS
- NDUFS5: located in, ISS
- NDUFB8 (NADH dehydrogenase [ubiquinone] 1 beta subcomplex subunit 8, mitochondrial): located in, ISS
- MT-ND3: located in, ISS
- BRAWNIN: located in, ISS
- UQCRB (Cytochrome b-c1 complex subunit 7): located in, ISS
- RPS3: located in, ISS
- PISD: located in, ISS
- NDUFAF5: located in, ISS
- MTNAP1 (Mitochondrial nucleoid-associated protein 1): located in, ISS
- MT-ND5: located in, ISS
- SLC25A5: located in, ISS
- COX16 (Cytochrome c oxidase assembly protein COX16 homolog, mitochondrial): located in, ISS
- COX5B (Cytochrome c oxidase subunit 5B, mitochondrial): located in, ISS
- NDUFA3 (NADH dehydrogenase [ubiquinone] 1 alpha subcomplex subunit 3): located in, ISS
- PMPCA: located in, ISS
- NDUFC1 (NADH dehydrogenase [ubiquinone] 1 subunit C1, mitochondrial): located in, ISS
- SLC25A3 (Solute carrier family 25 member 3): located in, ISS
- TMEM242 (Transmembrane protein 242): located in, ISS
- UQCC4: located in, ISS
- COA3: located in, ISS
- SLC25A12: located in, ISS
- NDUFS7: located in, ISS
- NDUFA5 (NADH dehydrogenase [ubiquinone] 1 alpha subcomplex subunit 5): located in, ISS
- MT-CYB (Cytochrome b): located in, ISS
- NDUFB9 (NADH dehydrogenase [ubiquinone] 1 beta subcomplex subunit 9): located in, ISS
- DUSP18: located in, ISS
- NDUFS8: located in, ISS
- NDUFB10 (NADH dehydrogenase [ubiquinone] 1 beta subcomplex subunit 10): located in, ISS
- RSAD2: located in, ISS
- MT-ND4L (NADH-ubiquinone oxidoreductase chain 4L): located in, ISS
- COX18: located in, ISS
- AGK: located in, ISS
- MT-ND2 (NADH-ubiquinone oxidoreductase chain 2): located in, ISS
- ATP5F1C (ATP synthase F(1) complex subunit gamma, mitochondrial): located in, ISS
- TMEM126A: located in, ISS; is active in, ISS
- SLC25A22: located in, ISS
- NDUFA8 (NADH dehydrogenase [ubiquinone] 1 alpha subcomplex subunit 8): located in, ISS
- PARL: located in, ISS
- SDHD (Succinate dehydrogenase [ubiquinone] cytochrome b small subunit, mitochondrial): located in, ISS
- NDUFS4: located in, ISS
- MTG2: located in, ISS
- NDUFB1 (NADH dehydrogenase [ubiquinone] 1 beta subcomplex subunit 1): located in, ISS
- TIMM10B: located in, ISS
- NDUFB4 (NADH dehydrogenase [ubiquinone] 1 beta subcomplex subunit 4): located in, ISS
- ATP5F1A: located in, ISS
- MT-ND4: located in, ISS
- MT-ND1: located in, ISS
- SDHA: located in, ISS
- ALAS2: located in, ISS
- MT-ND6: located in, ISS
- MPC2: located in, ISS
- DNAJC19: located in, ISS
- PHB2: located in, ISS
- COX11: located in, ISS
- DMAC2L (ATP synthase subunit s, mitochondrial): located in, ISS
- UQCRQ (Cytochrome b-c1 complex subunit 8): located in, ISS
- COX6B1 (Cytochrome c oxidase subunit 6B1): located in, ISS
- COX6A2 (Cytochrome c oxidase subunit 6A2, mitochondrial): located in, ISS
- TIMM50: located in, ISS; is active in, ISS
- ALAS1: located in, ISS
- TIMM23: located in, ISS
- ABCB8: located in, ISS
- MT-CO3: located in, ISS
- NDUFA2 (NADH dehydrogenase [ubiquinone] 1 alpha subcomplex subunit 2): located in, ISS

mitochondrial intermembrane space (cellular component, GO:0005758)
- OPA1: located in, ISS
- Coa5 (Cytochrome c oxidase assembly factor 5): located in, ISS
- NDUFS1: located in, ISS
- NDUFS5: located in, ISS
- SIRT5: located in, ISS
- BLOC1S1: located in, ISS
- AGK: located in, ISS
- NDUFA8: located in, ISS
- NLN (Neurolysin, mitochondrial): located in, ISS
- PNPT1: located in, ISS

mitochondrial large ribosomal subunit (cellular component, GO:0005762)
- MRPL42 (Large ribosomal subunit protein mL42): part of, ISS
- MRPL53 (Large ribosomal subunit protein mL53): part of, ISS
- MRPL17 (Large ribosomal subunit protein bL17m): part of, ISS
- MRPL16 (Large ribosomal subunit protein uL16m): part of, ISS
- MRPL46 (Large ribosomal subunit protein mL46): part of, ISS
- MRPL50 (Large ribosomal subunit protein mL50): part of, ISS
- MRPL44: part of, ISS
- MRPL19 (Large ribosomal subunit protein bL19m): part of, ISS
- MRPL49 (Large ribosomal subunit protein mL49): part of, ISS
- MRPL22 (Large ribosomal subunit protein uL22m): part of, ISS
